negative regulation of muscle cell differentiation (GO:0051148)
Rattus norvegicus, miEAA, GO Annotations indirect mature

microRNAs (2):
rno-miR-494-3p, rno-miR-99a-5p
